# myofibrillar myopathy 1

Organism: Drosophila melanogaster
Source: Alliance of Genome Resources disease annotations
Evidence codes: IEA electronic annotation

A myofibrillar myopathy that has material basis in heterozygous, homozygous, or compound heterozygous mutation in the desmin gene on chromosome 2q35.

Associated genes (1):
- Zasp52 (Z band alternatively spliced PDZ-motif protein 52): implicated via orthology, IEA based on Ldb3 (Mmu)

Identifier: DOID:0080092
Synonyms: arrhythmogenic right ventricular cardiomyopathy 7; arrhythmogenic right ventricular dysplasia, familial, 7; ARVC7; ARVD7; autosomal recessive limb-girdle muscular dystrophy due to desmin deficiency; autosomal recessive limb-girdle muscular dystrophy type 2R
Parent terms: is a arrhythmogenic right ventricular cardiomyopathy; is a autosomal dominant disease; is a myofibrillar myopathy; is a autosomal recessive limb-girdle muscular dystrophy
